Organism: Drosophila melanogaster
Source: Alliance of Genome Resources curated wild-type expression

Genes expressed here (4):
- DIP-alpha (Dpr-interacting protein alpha): (adult stage, in situ reporter) PMID:30467080
- Eaat1 (Excitatory amino acid transporter 1): (adult stage, in situ reporter) PMID:20127822
- NetB (Netrin-B): (adult stage, in situ reporter) PMID:22794263
- timeout (timeout): (adult stage, RNA in situ) PMID:20153199

Structure: columnar neuron T1
An intrinsic columnar neuron whose cell body lies in the cortex of the medulla. The fiber of the T1 cell body branches at the medulla surface to form a T-shaped linking fiber between a bush-like arborization in the distal part of a medulla column (M1 and M2), and a bundle of climbing fibers in the equivalent column of the lamina (Fischbach and Dittrich, 1989). Synaptic connections in the lamina are exclusively postsynaptic and include a large number of connections from lamina intrinsic (amacrine) neurons (Meinertzhagen and O'Neil, 1991; Rivera-Alba et al., 2011). In the medulla, it is strongly synapsed by centrifugal neuron C3 in medulla layer M2 and lamina monopolar neuron L2 (Takemura et al., 2008; Takemura et al., 2013). There is usually one of these cells per optic column (Nern et al., 2025).
Identifier: FBbt:00003727
Synonyms: T neuron T1; T1
Parent terms: is a optic lobe intrinsic columnar neuron; is a Notch OFF hemilineage secondary neuron
